Organism: Gallus gallus
Source: Gene Ontology annotations
Aspect: biological process
Evidence codes: IEA electronic annotation

Genes annotated directly (1):
- CPTP (ceramide-1-phosphate transfer protein): involved in, IEA

GO term: ceramide 1-phosphate transport
The directed movement of a ceramide 1-phosphate into, out of or within a cell, or between cells, by means of some agent such as a transporter or pore.
Identifier: GO:1902389
Parent terms: is a phospholipid transport; is a ceramide transport
